Organism: Mus musculus
Source: singleCellBase
Tissue: Lung

Markers, PMID 30913038 (3):
Krt15, Krt5, Trp63

Markers, PMID 32461220 (2):
Krt5, Trp63

Cell type: Basal cells, Lung
Papers: Single-cell RNA sequencing identifies TGF-b as a key regenerative cue following LPS-induced lung injury | Quantitative single-cell interactomes in normal and virus-infected Mouse lungs
